Organism: Homo sapiens
Source: Harmonizome dataset DGIdb Drug Targets 2026
Set type: drug
Association: protein-drug associations by data aggregation and curation
Measurement: association by data aggregation

Genes (9):
ATP2A2, ATP1A1, ATP1A4, ATP1A3, ATP1B2, ATP1B3, ATP1B1, FXYD2, ATP1A2

Set: ISTAROXIME
Link: https://dgidb.org/results?searchType=drug&searchTerms=ISTAROXIME
